hydroxyacylglutathione hydrolase activity
Rattus norvegicus, Gene Ontology annotations

Catalysis of the reaction: an S-(2-hydroxyacyl)glutathione + H2O = a 2-hydroxy carboxylate + glutathione + H+.

Identifier: GO:0004416
Parent terms: is a thiolester hydrolase activity
Aspect: molecular function
Evidence codes: IBA biological aspect of ancestor; IDA direct assay; IEA electronic annotation; ISO sequence orthology

Genes annotated directly (3):
- Hagh (hydroxyacyl glutathione hydrolase): enables, IDA PMID:8719777; IDA PMID:8903102; IEA; IBA; 1 more
- Haghl (hydroxyacylglutathione hydrolase-like): enables, IEA
- Pnkd (PNKD metallo-beta-lactamase domain containing): enables, IEA
